T cell receptor signaling pathway
Danio rerio, Gene Ontology annotations

The series of molecular signals initiated by the cross-linking of an antigen receptor on a T cell.

Identifier: GO:0050852
Synonyms: T lymphocyte receptor signaling pathway; T lymphocyte receptor signalling pathway; T-cell receptor signaling pathway; T-cell receptor signalling pathway; T-lymphocyte receptor signaling pathway; T-lymphocyte receptor signalling pathway
Parent terms: is a antigen receptor-mediated signaling pathway
Aspect: biological process
Evidence codes: IBA biological aspect of ancestor; IEA electronic annotation; ISS sequence or structural similarity

Genes annotated directly (2):
- si:dkey-70p6.1 (si:dkey-70p6.1): involved in, IEA
- slc39a6 (solute carrier family 39 member 6): involved in, ISS

Genes annotated directly: involved in, IBA (5):
- fyna (FYN proto-oncogene, Src family tyrosine kinase a)
- fynb (FYN proto-oncogene, Src family tyrosine kinase b)
- si:dkey-1h24.6 (si:dkey-1h24.6)
- si:dkey-224b4.5 (si:dkey-224b4.5)
- siva1 (SIVA1, apoptosis-inducing factor)
